Organism: Homo sapiens
Source: DisGeNET, all sources
Class: Neoplastic Process

Score 0.3 or more (61):
BRAF, DIO3, DYNC1H1, PPP2R5C, RET, SNAI2, SNAI1, ZEB1, NKX2-1, WARS1, CCDC6, ZEB2, BEGAIN, DIO3OS, WDR20, MIR127, MIR134, MIR136, MIR154, MIR299, MIR323A, MIR337, MIR376C, MIR369, MIR370,
MIR376A1, MIR377, MIR379, MIR380, MIR381, MIR382, MIR433, MIR431, MIR329-1, MIR323B, MIR409, MIR412, MIR410, MIR376B, MIR485, MIR493, MIR432, MIR494, MIR495, MIR496, MIR487A, MIR539, MIR376A2, MIR487B, MIR411,
MIR654, MIR655, MIR656, MIR758, MIR770, MIR300, MIR543, MIR889, MIR1247, MIR1197, MIR1193

Score below 0.1, mostly text-mined (5):
- HABP2 (hyaluronan binding protein 2)
- PRKAR1A (protein kinase cAMP-dependent type I regulatory subunit alpha)
- DICER1 (dicer 1, ribonuclease III)
- LARP7 (La ribonucleoprotein 7, transcriptional regulator)
- C14orf93 (chromosome 14 open reading frame 93)

Disease: Familial Nonmedullary Thyroid Cancer
UMLS: C3501844
